mitochondrial protein catabolic process
Nakaseomyces glabratus CBS 138, Gene Ontology annotations

The chemical reactions and pathways resulting in the breakdown of a mitochondrial protein. This process is necessary to maintain the healthy state of mitochondria and is thought to occur via the induction of an intramitochondrial lysosome-like organelle that acts to eliminate the damaged oxidised mitochondrial proteins without destroying the mitochondrial structure.

Identifier: GO:0035694
Synonyms: catabolism of mitochondrial protein; degradation of damaged mitochondrial protein
Parent terms: is a protein catabolic process; part of mitochondrion organization
Aspect: biological process
Evidence codes: IEA electronic annotation

Genes annotated directly (1):
- CAGL0J04422g: acts upstream of or within, IEA
